# DG(18:1n9/0:0/20:4n3)

Organism: Homo sapiens
Source: Harmonizome dataset HMDB Metabolites of Enzymes
Set type: metabolite
Association: protein-metabolite associations by manual literature curation
Measurement: association by literature curation

Genes (108):
- AGK (acylglycerol kinase)
- AKAP13 (A-kinase anchoring protein 13)
- ARAF (A-Raf proto-oncogene, serine/threonine kinase)
- ARHGAP29 (Rho GTPase activating protein 29)
- ARHGAP45 (Rho GTPase activating protein 45)
- ARHGEF2 (Rho/Rac guanine nucleotide exchange factor 2)
- ARHGEF28 (Rho guanine nucleotide exchange factor 28)
- AWAT1 (acyl-CoA wax alcohol acyltransferase 1)
- AWAT2 (acyl-CoA wax alcohol acyltransferase 2)
- BRAF (B-Raf proto-oncogene, serine/threonine kinase)
- CDC42BPA (CDC42 binding protein kinase alpha)
- CDC42BPB (CDC42 binding protein kinase beta)
- CDC42BPG (CDC42 binding protein kinase gamma)
- CDIPT (CDP-diacylglycerol--inositol 3-phosphatidyltransferase)
- CDS1 (CDP-diacylglycerol synthase 1)
- CDS2 (CDP-diacylglycerol synthase 2)
- CEL (carboxyl ester lipase)
- CHPT1 (choline phosphotransferase 1)
- CIT (citron rho-interacting serine/threonine kinase)
- DAGLA (diacylglycerol lipase alpha)
- DAGLB (diacylglycerol lipase beta)
- DEF8 (differentially expressed in FDCP 8 homolog)
- DGAT1 (diacylglycerol O-acyltransferase 1)
- DGAT2 (diacylglycerol O-acyltransferase 2)
- DGAT2L6 (diacylglycerol O-acyltransferase 2 like 6)
- DGKA (diacylglycerol kinase alpha)
- DGKB (diacylglycerol kinase beta)
- DGKD (diacylglycerol kinase delta)
- DGKE (diacylglycerol kinase epsilon)
- DGKG (diacylglycerol kinase gamma)
- DGKH (diacylglycerol kinase eta)
- DGKI (diacylglycerol kinase iota)
- DGKK (diacylglycerol kinase kappa)
- DGKQ (diacylglycerol kinase theta)
- GAL3ST1 (galactose-3-O-sulfotransferase 1)
- GMIP (GEM interacting protein)
- KSR1 (kinase suppressor of ras 1)
- KSR2 (kinase suppressor of ras 2)
- LIPC (lipase C, hepatic type)
- LIPE (lipase E, hormone sensitive type)
- LIPF (lipase F, gastric type)
- LIPG (lipase G, endothelial type)
- LPL (lipoprotein lipase)
- MOGAT1 (monoacylglycerol O-acyltransferase 1)
- MOGAT2 (monoacylglycerol O-acyltransferase 2)
- MOGAT3 (monoacylglycerol O-acyltransferase 3)
- MYO9B (myosin IXB)
- PCYT1A (phosphate cytidylyltransferase 1A, choline)
- PGS1 (phosphatidylglycerophosphate synthase 1)
- PITPNM1 (phosphatidylinositol transfer protein membrane associated 1)
- PLCB1 (phospholipase C beta 1)
- PLCB2 (phospholipase C beta 2)
- PLCB3 (phospholipase C beta 3)
- PLCB4 (phospholipase C beta 4)
- PLCD1 (phospholipase C delta 1)
- PLCD3 (phospholipase C delta 3)
- PLCD4 (phospholipase C delta 4)
- PLCE1 (phospholipase C epsilon 1)
- PLCG1 (phospholipase C gamma 1)
- PLCG2 (phospholipase C gamma 2)
- PLCH1 (phospholipase C eta 1)
- PLCH2 (phospholipase C eta 2)
- PLCZ1 (phospholipase C zeta 1)
- PLEKHM1 (pleckstrin homology and RUN domain containing M1)
- PLEKHM3 (pleckstrin homology domain containing M3)
- PLPP1 (phospholipid phosphatase 1)
- PLPP2 (phospholipid phosphatase 2)
- PLPP3 (phospholipid phosphatase 3)
- PNLIP (pancreatic lipase)
- PNLIPRP1 (pancreatic lipase related protein 1)
- PNLIPRP2 (pancreatic lipase related protein 2 (gene/pseudogene))
- PNLIPRP3 (pancreatic lipase related protein 3)
- PNPLA2 (patatin like domain 2, triacylglycerol lipase)
- PNPLA3 (patatin like domain 3, 1-acylglycerol-3-phosphate O-acyltransferase)
- PNPLA4 (patatin like domain 4, phospholipase and triacylglycerol lipase)
- PRKCA (protein kinase C alpha)
- PRKCB (protein kinase C beta)
- PRKCD (protein kinase C delta)
- PRKCE (protein kinase C epsilon)
- PRKCG (protein kinase C gamma)
- PRKCH (protein kinase C eta)
- PRKCI (protein kinase C iota)
- PRKCQ (protein kinase C theta)
- PRKCZ (protein kinase C zeta)
- PRKD1 (protein kinase D1)
- PRKD2 (protein kinase D2)
- PRKD3 (protein kinase D3)
- RAF1 (Raf-1 proto-oncogene, serine/threonine kinase)
- RAPGEF2 (Rap guanine nucleotide exchange factor 2)
- RASGRP1 (RAS guanyl releasing protein 1)
- RASGRP2 (RAS guanyl releasing protein 2)
- RASGRP4 (RAS guanyl releasing protein 4)
- RASSF1 (Ras association domain family member 1)
- ROCK1 (Rho associated coiled-coil containing protein kinase 1)
- ROCK2 (Rho associated coiled-coil containing protein kinase 2)
- SGMS1 (sphingomyelin synthase 1)
- SGMS2 (sphingomyelin synthase 2)
- SLC27A1 (solute carrier family 27 member 1)
- STAC3 (SH3 and cysteine rich domain 3)
- TNS2 (tensin 2)
- TRPC3 (transient receptor potential cation channel subfamily C member 3)
- TRPC6 (transient receptor potential cation channel subfamily C member 6)
- TRPC7 (transient receptor potential cation channel subfamily C member 7)
- UNC13A (unc-13 homolog A)
- UNC13B (unc-13 homolog B)
- UNC13C (unc-13 homolog C)
- VAV2 (vav guanine nucleotide exchange factor 2)
- VAV3 (vav guanine nucleotide exchange factor 3)

Link: http://www.hmdb.ca/metabolites/HMDB56212
